microRNA set: Tet1
Species: Mus musculus
Database: miEAA, TransmiR Transcription factors precursor

microRNAs (37):
mmu-mir-324, mmu-mir-6236, mmu-mir-1927, mmu-mir-6990, mmu-mir-7020, mmu-mir-5134, mmu-mir-6965, mmu-mir-7216, mmu-mir-128-2, mmu-mir-1970c, mmu-mir-3154, mmu-mir-6898, mmu-mir-1843a, mmu-mir-26b, mmu-mir-3086, mmu-mir-6997, mmu-mir-6546, mmu-mir-3971, mmu-mir-3079, mmu-mir-763, mmu-mir-8115, mmu-mir-3075, mmu-mir-204, mmu-mir-7023, mmu-mir-876,
mmu-mir-1905, mmu-mir-199b, mmu-mir-3087, mmu-mir-152, mmu-mir-6948, mmu-mir-6964, mmu-mir-7658, mmu-mir-3065, mmu-mir-6999, mmu-mir-3473g, mmu-mir-3108, mmu-mir-873a
